Organism: Homo sapiens
Source: Harmonizome dataset PFOCR Pathway Figure Associations 2023
Set type: pathway

Genes (12):
IRAK4, IRF3, IRF7, MYD88, PPARGC1A, TBK1, TIRAP, TLR2, TLR3, TLR4, TRAF3, TRAF6

Set: PMC3180377__F9
Toll-Like Receptor 2 Pathway Regulates the Ppargc1a/b Metabolic Co-Activators in Mice with Staphylococcal aureus Sepsis (Pathway Figure Optical Character Recognition, )
Study: PMC3180377
Link: https://pfocr.wikipathways.org/figures/PMC3180377__F9.html
